Organism: Homo sapiens
Source: Harmonizome dataset Pathway Commons Protein-Protein Interactions
Set type: interacting protein
Association: protein-protein associations from low-throughput or high-throughput protein-protein interaction data
Measurement: association by data aggregation

Genes (5):
- PLRG1 (pleiotropic regulator 1)
- CDC5L (cell division cycle 5 like)
- SMAD4 (SMAD family member 4)
- PRPF19 (pre-mRNA processing factor 19)
- ELAVL1 (ELAV like RNA binding protein 1)

Gene list: USB1
U6 snRNA biogenesis 1. This gene encodes a protein with several conserved domains, however, its exact function is not known. Mutations in this gene are associated with poikiloderma with neutropenia (PN), which shows phenotypic overlap with Rothmund-Thomson syndrome (RTS) caused by mutations in the RECQL4 gene. It is believed that this gene product interacts with RECQL4 protein via SMAD4 proteins, explaining the partial clinical overlap between PN and RTS. Alternatively spliced transcript variants encoding different isoforms have been noted for this gene. [provided by RefSeq, Mar 2011] (NCBI Entrez Gene Database, 79650)
Link: http://www.ncbi.nlm.nih.gov/gene/79650
